Organism: Mus musculus
Source: Alliance of Genome Resources curated wild-type expression
Aspect: anatomical structure

Genes expressed here (32):
- Acvrl1 (activin A receptor, type II-like 1): (TS22, RNA in situ) PMID:34321999
- Ahsp (alpha hemoglobin stabilizing protein): (TS22, RNA in situ) PMID:34321999
- Alas2 (aminolevulinic acid synthase 2, erythroid): (TS22, RNA in situ) PMID:34321999
- Anxa3 (annexin A3): (TS22, RNA in situ) PMID:34321999
- Ccnb1 (cyclin B1): (TS22, RNA in situ) PMID:34321999
- Cdkn2a (cyclin dependent kinase inhibitor 2A): (TS28, immunohistochemistry) PMID:35159350; (TS27, immunohistochemistry) PMID:35159350
- Cldn5 (claudin 5): (TS27, immunohistochemistry) PMID:38682276; (TS21, immunohistochemistry) PMID:38682276
- Col3a1 (collagen, type III, alpha 1): (TS22, RNA in situ) PMID:30635555
- Cspg4 (chondroitin sulfate proteoglycan 4): (TS27, immunohistochemistry) PMID:11329183
- Csrp2 (cysteine and glycine-rich protein 2): (TS23, RNA in situ) PMID:9815145
- Ctnna1 (catenin alpha 1): (TS22, RNA in situ) PMID:34321999
- Egfl7 (EGF-like domain 7): (TS22, RNA in situ) PMID:34321999
- Emcn (endomucin): (TS22, RNA in situ) PMID:30635555
- Epas1 (endothelial PAS domain protein 1): (TS22, RNA in situ) PMID:30635555
- Flt1 (FMS-like tyrosine kinase 1): (TS22, RNA in situ) PMID:34321999
- Foxc1 (forkhead box C1): (TS22, RNA in situ) PMID:30635555
- Gng11 (guanine nucleotide binding protein (G protein), gamma 11): (TS22, RNA in situ) PMID:34321999
- Itgav (integrin alpha V): (TS22, RNA in situ) PMID:34321999
- Jam2 (junction adhesion molecule 2): (TS22, RNA in situ) PMID:34321999
- Kdr (kinase insert domain protein receptor): (TS22, RNA in situ) PMID:34321999
- Ly86 (lymphocyte antigen 86): (TS22, RNA in situ) PMID:34321999
- Mcam (melanoma cell adhesion molecule): (TS26, immunohistochemistry) PMID:38269113
- Mir451a (microRNA 451a): (TS24, RNA in situ) PMID:30578296; (TS22, RNA in situ) PMID:30578296
- Nwd1 (NACHT and WD repeat domain containing 1): (TS28, immunohistochemistry) PMID:30004576
- Ostf1 (osteoclast stimulating factor 1): (TS28, knock-in reporter) PMID:28936620
- Pdzrn3 (PDZ domain containing RING finger 3): (TS28, immunohistochemistry) PMID:28143902
- Pecam1 (platelet/endothelial cell adhesion molecule 1): (TS22, immunohistochemistry) PMID:34819341; (TS20, immunohistochemistry) PMID:38605277; 9 more
- Slc2a1 (solute carrier family 2 (facilitated glucose transporter), member 1): (TS28, immunohistochemistry) PMID:7656423; (TS27, immunohistochemistry) PMID:7656423; 1 more
- Slc7a1 (solute carrier family 7 (cationic amino acid transporter, y+ system), member 1): (TS22, RNA in situ) PMID:34321999
- Tbx18 (T-box18): (TS22, RNA in situ) PMID:30635555
- Tjp1 (tight junction protein 1): (TS27, immunohistochemistry) PMID:38682276
- Uqcc3 (ubiquinol-cytochrome c reductase complex assembly factor 3): (TS22, RNA in situ) PMID:34321999

Structure: cerebral cortex vascular element
Identifier: EMAPA:35236
Parent terms: is a telencephalon vascular element; part of cerebral cortex
